# myeloid

Organism: Homo sapiens
Source: Harmonizome dataset Phosphosite Textmining Biological Term Annotations
Set type: biological term
Association: protein-biological term associations by occurrence of biological term in abstracts of publications describing phosphosite on protein
Measurement: association by text-mining

Genes (118):
- STAT3 (signal transducer and activator of transcription 3)
- RAF1 (Raf-1 proto-oncogene, serine/threonine kinase)
- CD300A (CD300a molecule)
- SPN (sialophorin)
- EPRS1 (glutamyl-prolyl-tRNA synthetase 1)
- PTPN1 (protein tyrosine phosphatase non-receptor type 1)
- RPS6KB1 (ribosomal protein S6 kinase B1)
- RUNX1 (RUNX family transcription factor 1)
- BAD (BCL2 associated agonist of cell death)
- CREB1 (cAMP responsive element binding protein 1)
- GAB2 (GRB2 associated binding protein 2)
- CDK2 (cyclin dependent kinase 2)
- MYB (MYB proto-oncogene, transcription factor)
- RPL13A (ribosomal protein L13a)
- ATM (ATM serine/threonine kinase)
- ETS1 (ETS proto-oncogene 1, transcription factor)
- HOXA10 (homeobox A10)
- PRKCD (protein kinase C delta)
- MAPK1 (mitogen-activated protein kinase 1)
- CSF3R (colony stimulating factor 3 receptor)
- SAMHD1 (SAM and HD domain containing deoxynucleoside triphosphate triphosphohydrolase 1)
- MYC (MYC proto-oncogene, bHLH transcription factor)
- LYN (LYN proto-oncogene, Src family tyrosine kinase)
- FOXO3 (forkhead box O3)
- DOK2 (docking protein 2)
- EZR (ezrin)
- SRC (SRC proto-oncogene, non-receptor tyrosine kinase)
- STAT5B (signal transducer and activator of transcription 5B)
- ELF4 (E74 like ETS transcription factor 4)
- HOXB7 (homeobox B7)
- CTTN (cortactin)
- PLAU (plasminogen activator, urokinase)
- HOXA9 (homeobox A9)
- NOTCH2 (notch receptor 2)
- PTK2B (protein tyrosine kinase 2 beta)
- RELA (RELA proto-oncogene, NF-kB subunit)
- IRF1 (interferon regulatory factor 1)
- MAPK14 (mitogen-activated protein kinase 14)
- PLCG1 (phospholipase C gamma 1)
- BACH2 (BACH transcriptional regulator 2)
- IRS1 (insulin receptor substrate 1)
- KIT (KIT proto-oncogene, receptor tyrosine kinase)
- MAP2K1 (mitogen-activated protein kinase kinase 1)
- PTK2 (protein tyrosine kinase 2)
- BID (BH3 interacting domain death agonist)
- CBL (Cbl proto-oncogene)
- CHUK (component of inhibitor of nuclear factor kappa B kinase complex)
- MCL1 (MCL1 apoptosis regulator, BCL2 family member)
- C5AR1 (complement C5a receptor 1)
- ID2 (inhibitor of DNA binding 2)
- SGK1 (serum/glucocorticoid regulated kinase 1)
- GSK3B (glycogen synthase kinase 3 beta)
- NFKBIA (NFKB inhibitor alpha)
- MZF1 (myeloid zinc finger 1)
- CD33 (CD33 molecule)
- RPS6KA1 (ribosomal protein S6 kinase A1)
- CD200R1 (CD200 receptor 1)
- CTNNB1 (catenin beta 1)
- CEBPA (CCAAT enhancer binding protein alpha)
- JAK2 (Janus kinase 2)
- CD300LB (CD300 molecule like family member b)
- IRF8 (interferon regulatory factor 8)
- CEBPE (CCAAT enhancer binding protein epsilon)
- RARA (retinoic acid receptor alpha)
- LY96 (lymphocyte antigen 96)
- FBXO5 (F-box protein 5)
- BTK (Bruton tyrosine kinase)
- RMDN3 (regulator of microtubule dynamics 3)
- MECOM (MDS1 and EVI1 complex locus)
- MAPK3 (mitogen-activated protein kinase 3)
- S100A9 (S100 calcium binding protein A9)
- IKBKB (inhibitor of nuclear factor kappa B kinase subunit beta)
- PPP2CA (protein phosphatase 2 catalytic subunit alpha)
- SFN (stratifin)
- RB1 (RB transcriptional corepressor 1)
- FES (FES proto-oncogene, tyrosine kinase)
- ELK1 (ETS transcription factor ELK1)
- IL21R (interleukin 21 receptor)
- CSF2RB (colony stimulating factor 2 receptor subunit beta)
- MYBL2 (MYB proto-oncogene like 2)
- NCOR1 (nuclear receptor corepressor 1)
- THOC5 (THO complex subunit 5)
- SKAP2 (src kinase associated phosphoprotein 2)
- FLT3 (fms related receptor tyrosine kinase 3)
- PRKCA (protein kinase C alpha)
- ABL1 (ABL proto-oncogene 1, non-receptor tyrosine kinase)
- IRF2 (interferon regulatory factor 2)
- PCBP2 (poly(rC) binding protein 2)
- KAT6A (lysine acetyltransferase 6A)
- JUN (Jun proto-oncogene, AP-1 transcription factor subunit)
- CSF1R (colony stimulating factor 1 receptor)
- EIF4EBP1 (eukaryotic translation initiation factor 4E binding protein 1)
- RPS6 (ribosomal protein S6)
- MYD88 (MYD88 innate immune signal transduction adaptor)
- BCL2 (BCL2 apoptosis regulator)
- MTOR (mechanistic target of rapamycin kinase)
- MAPK8 (mitogen-activated protein kinase 8)
- FUS (FUS DNA/RNA binding protein)
- CHEK1 (checkpoint kinase 1)
- IL6ST (interleukin 6 cytokine family signal transducer)
- SPI1 (Spi-1 proto-oncogene)
- SHC1 (SHC adaptor protein 1)
- SMAD6 (SMAD family member 6)
- EPHB6 (EPH receptor B6)
- LMTK1 (lemur tail kinase 1)
- CLEC12B (C-type lectin domain family 12 member B)
- CD300LF (CD300 molecule like family member f)
- KMT2A (lysine methyltransferase 2A)
- PML (PML nuclear body scaffold)
- EGFR (epidermal growth factor receptor)
- POLR2A (RNA polymerase II subunit A)
- KMT2E (lysine methyltransferase 2E (inactive))
- TP53 (tumor protein p53)
- STAT5A (signal transducer and activator of transcription 5A)
- STAT1 (signal transducer and activator of transcription 1)
- CRKL (CRK like proto-oncogene, adaptor protein)
- BCR (BCR activator of RhoGEF and GTPase)
- AKT1 (AKT serine/threonine kinase 1)
